Organism: Homo sapiens
Source: Harmonizome dataset Pathway Commons Protein-Protein Interactions
Set type: interacting protein
Association: protein-protein associations from low-throughput or high-throughput protein-protein interaction data
Measurement: association by data aggregation

Genes (716):
AARS1, ABCF1, ACACA, ACLY, ACOT13, ACSM2B, ACTA2, ACTB, ACTBL2, ACTG2, ACTN4, ACTR3, ADAR, AFDN, AHNAK, AIMP2, AKAP8, AKR1C1, ALDH1B1, ALDOA, ALYREF, ANP32B, ANXA1, ANXA2, AP2A1,
AP2A2, AP2B1, AP2M1, APOBEC3C, ARF6, ARHGEF1, ARID4B, ARL2, ARPC3, ARPC4, ASH2L, ATP5F1A, ATP5F1B, ATP5F1C, ATP6V1B2, ATR, ATXN2L, BAG2, BAG6, BAIAP2L1, BAZ1A, BAZ2A, BCL9, BCL9L, BCLAF1,
BLOC1S1, BMP2K, BORCS5, BORCS7, BRCA1, BROX, BZW2, C1QBP, CACYBP, CAND1, CAP1, CAPZA1, CAPZB, CBX3, CCNB1, CCT2, CCT4, CCT5, CDK1, CELF2, CFL1, CGN, CKAP5, CKB, CLIC2,
CLIC5, CLNS1A, CLTB, CLTC, CNN2, CNOT1, CNTRL, COIL, COMT, COPB1, COPE, CORO1B, CORO1C, CPNE1, CPSF6, CPSF7, CPT1A, CSE1L, CSNK2A1, CSNK2B, CTNNB1, CWC15, DAB2, DBN1, DDX1,
DDX17, DDX18, DDX19A, DDX19B, DDX21, DDX3X, DDX3Y, DDX47, DDX50, DDX6, DHX15, DHX30, DHX9, DIAPH1, DIMT1, DLD, DNAJB1, DNMT1, DNMT3B, DOK6, DYNC2H1, DYNLL1, ECPAS, EDC4, EED,
EEF1A1, EEF1A1P5, EEF1A2, EEF1B2, EEF2, EFTUD2, EHMT1, EHMT2, EIF2A, EIF2S3, EIF3B, EIF3F, EIF3K, EIF4A1, EIF4H, EIF5, EIF5B, ELAVL1, EMG1, ENO1, EPB41, EPN1, EPS15, EPS15L1, ERH,
ERLIN2, ESR1, ESR2, ESYT1, ESYT2, EXOSC10, EXOSC4, EZH2, FARSB, FAU, FDFT1, FEN1, FERMT3, FLNA, FLNB, FLOT1, FLOT2, FMR1, FN1, FSCN1, FTSJ3, FUS, FXR2, G6PD, GALE,
GAPDH, GAR1, GART, GCC2, GDI2, GLRX3, GLUD1, GMPS, GNAI3, GNL3, GRPEL1, GSN, GSTK1, GSTO1, GTF3C2, GTF3C3, GTF3C4, GTF3C5, GTPBP4, H1-1, H1-10, H1-5, H1-6, H2AC1, H2AC12,
H2AC13, H2AC14, H2AC19, H2AC20, H2AC25, H2AC4, H2AC6, H2AC7, H2AJ, H2AZ2, H2BC1, H2BC11, H2BC12, H2BC13, H2BC14, H2BC15, H2BC17, H2BC18, H2BC21, H2BC26, H2BC3, H2BC5, H2BC7, H2BC9, H3-3A,
H3-4, H3C15, H3C2, H4C6, HADHA, HDAC1, HDAC2, HMGA1, HMGB1, HMGB2, HNRNPA0, HNRNPA1, HNRNPA1L2, HNRNPA2B1, HNRNPA3, HNRNPAB, HNRNPC, HNRNPCL1, HNRNPD, HNRNPDL, HNRNPF, HNRNPH1, HNRNPH2, HNRNPH3, HNRNPK,
HNRNPL, HNRNPR, HNRNPU, HNRNPUL1, HSP90AB1, HSPA1B, HSPA5, HSPA8, HSPD1, HSPG2, IDI1, IGF2BP1, IGF2BP2, IGF2BP3, IGF2R, ILF2, ILF3, ILK, IMPDH2, IPO4, IPO5, IQGAP1, IRS4, ITGA4, ITGA5,
ITGAV, ITGB1, KANK2, KARS1, KAT5, KDM6B, KIDINS220, KMT2D, KMT5A, KPNA2, KPNB1, KRT1, KRT10, KRT18, KRT2, KRT31, KRT5, LACTB, LAMB1, LAS1L, LASP1, LCP1, LDHA, LDHB, LEF1,
LGALS1, LGALS3BP, LIMA1, LRBA, LRRC59, LSM12, MACF1, MAP4, MAPK11, MAPK14, MAPKAPK3, MAPRE1, MATR3, MCCC1, MCCC2, MCM2, MCM3, MCM6, MDH2, MDN1, MED1, MED17, MED4, MEN1, MIB2,
MIDEAS, MKI67, MLLT1, MND1, MOV10, MPP1, MRPL12, MRPL13, MRPS15, MRPS22, MRPS23, MRPS28, MRPS34, MRPS6, MRTO4, MSN, MYBBP1A, MYH10, MYH13, MYH14, MYH4, MYH7, MYH7B, MYH9, MYL12B,
MYL4, MYL6, MYLK2, MYO1C, MYO1D, NAA15, NACA, NAPA, NAPG, NARS1, NAT10, NCAPD3, NCAPG2, NCAPH2, NCBP1, NCOA3, NDUFA2, NDUFA5, NDUFA9, NDUFS3, NDUFV2, NEBL, NECAP2, NEFH, NHP2,
NISCH, NKRF, NOLC1, NOP56, NOP58, NPM1, NRIP1, NUCLEOLIN, NUP155, NUP205, NUP210, OLA1, PA2G4, PABPC1, PABPC4, PABPN1, PAFAH1B2, PAICS, PCBP2, PCCA, PCCB, PCMT1, PCNA, PDAP1, PDCD10,
PDCD5, PDHB, PDIA6, PDLIM5, PELP1, PFKL, PFKP, PGAM5, PGK1, PHB1, PHB2, PHGDH, PI4KA, PICALM, PIK3CA, PIK3CB, PIK3R1, PIK3R2, PIK3R3, PIP, PKM, PKP3, POLR1C, POLR1E, POLR2C,
POM121, POTEE, POTEF, PPIA, PPID, PPP1CA, PPP2CA, PPP2R1A, PPRC1, PRDM9, PRDX3, PRDX6, PRKCB, PRKRA, PRMT1, PRMT5, PRPF19, PRPF4, PRPS2, PSMA2, PSMA5, PSMA6, PSMB1, PSMB2, PSMB3,
PSMB5, PSMC3IP, PSMC6, PSMD11, PSMD12, PSMD13, PSMG1, PSMG2, PTBP1, PTCD3, PTGES3, PTPN23, PUF60, PURA, PURB, PWP1, PYGO1, PYGO2, QARS, QKI, RAB10, RAB11B, RAB35, RAB5C, RAB7A,
RAC1, RAD51C, RAE1, RALY, RAP1B, RAP2B, RB1, RBBP4, RBBP5, RBBP7, RBM10, RBM12, RBM14, RBM28, RBMX, RCC1, RCC2, RFC1, RFC2, RFC4, RIMS2, RNH1, RPA1, RPA2, RPL10A,
RPL11, RPL12, RPL13A, RPL13AP3, RPL14, RPL15, RPL17, RPL18, RPL18A, RPL19, RPL21, RPL22, RPL23, RPL23A, RPL24, RPL26, RPL26L1, RPL27, RPL27A, RPL28, RPL29, RPL3, RPL30, RPL31, RPL32,
RPL34, RPL35, RPL35A, RPL36, RPL36A, RPL36AL, RPL37A, RPL4, RPL5, RPL6, RPL7, RPL7A, RPL8, RPLP0, RPLP1, RPLP2, RPN1, RPS10, RPS11, RPS12, RPS13, RPS15, RPS15A, RPS16, RPS17,
RPS18, RPS19, RPS2, RPS20, RPS23, RPS24, RPS25, RPS26, RPS27L, RPS3, RPS3A, RPS4X, RPS5, RPS6, RPS7, RPS8, RPS9, RPSA, RRP1, RRP12, RRP1B, RRP8, RSU1, RTCB, RTRAF,
RUVBL1, RUVBL2, SAP130, SAP18, SAP30, SAP30BP, SAP30L, SAR1A, SCRIB, SEC22B, SEC23B, SEC24C, SEC61B, SEMG2, SENP3, SEPTIN2, SEPTIN9, SET, SF1, SF3A3, SF3B1, SHROOM3, SIN3A, SIN3B, SIPA1,
SIRT1, SLC25A1, SLC25A4, SLC25A5, SLC25A6, SLC3A2, SMAP2, SMARCA5, SMCHD1, SMN2, SNAP23, SND1, SNRNP70, SNRPA, SNRPB, SNRPD3, SNRPE, SNU13, SPOUT1, SPTBN1, SPTBN2, SRI, SRP14, SRP9, SRRM2,
SRSF1, SRSF3, SRSF4, SRSF5, SRSF6, SRSF9, SSB, SSBP1, ST13, STAU1, STIP1, STK31, STOM, STON2, STX4, STXBP3, SUB1, SUDS3, SUPT5H, SURF6, SUV39H1, SUZ12, SYNCRIP, TARS1, TCF7,
TCF7L1, TCF7L2, TEX15, TFAM, TFRC, TGM2, TK1, TKT, TLN1, TPM3, TPR, TRAP1, TRRAP, TTC21B, TTC9C, TTLL12, TUBA1A, TUBA1C, TUBB, TUBB4B, TUBB6, U2AF1, UBA52, UBE2L3, UBE2M,
UBE2N, UBN1, UBR3, UBTF, UPF1, USP15, USP39, VAPA, VASP, VCL, VMAC, VPS26A, VPS28, VPS35, VPS41, WDR18, WDR6, WNK4, XPO1, XRCC5, XRCC6, XRN2, YBX1, YBX3, YES1,
YTHDF2, YWHAB, YWHAE, YWHAG, YWHAH, YWHAQ, YWHAZ, ZC3H18, ZC3HAV1, ZFP91, ZFR, ZNF512B, ZNF638, ZSWIM9, ZW10, ZYX

Gene set: H2BFS
H2B histone family, member S (pseudogene).  (NCBI Entrez Gene Database, 54145)
Link: http://www.ncbi.nlm.nih.gov/gene/54145
